Organism: Homo sapiens
Source: Rat Genome Database disease ontology annotations
Evidence codes: IAGP association of genotype and phenotype; ISS sequence or structural similarity

Genes annotated directly (1):
- EEF1A2 (eukaryotic translation elongation factor 1 alpha 2): IAGP from OMIM; IAGP from ClinVar PMID:18414213; IAGP from ClinVar PMID:25741868; 1 more

Disease: autosomal dominant intellectual developmental disorder 38
An autosomal dominant intellectual developmental disorder that has material basis in an autosomal dominant mutation of the EEF1A2 gene on chromosome 20q13.33.
Identifier: DOID:0070068
Synonyms: autosomal dominant mental retardation 38; autosomal dominant non-syndromic intellectual disability 38; INTELLECTUAL DISABILITY, AUTOSOMAL DOMINANT 38; MRD38; PRELDS; psychomotor retardation, epilepsy, and language disability syndrome
Parent terms: is a autosomal dominant intellectual developmental disorder
